Organism: Mus musculus
Source: Alliance of Genome Resources disease annotations
Evidence codes: IEA electronic annotation

Associated genes (1):
- Runx2 (runt related transcription factor 2): implicated via orthology, IEA based on RUNX2 (Hsa)

Disease: metaphyseal dysplasia-maxillary hypoplasia-brachydactyly syndrome
An osteochondrodysplasia characterized by metaphyseal flaring of long bones, enlargement of the medial halves of the clavicles, maxillary hypoplasia, variable brachydactyly, and dystrophic teeth that has material basis in heterozygous duplication of the RUNX2 gene on chromosome 6p21.1.
Identifier: DOID:0111513
Synonyms: MDMHB; METAPHYSEAL DYSPLASIA AND MAXILLARY HYPOPLASIA WITH OR WITHOUT BRACHYDACTYLY; metaphyseal dysplasia, maxillary hypoplasia, brachydactyly; metaphyseal dysplasia with maxillary hypoplasia and brachydactyly; metaphyseal dysplasia with maxillary hypoplasia with or without brachydactyly
Parent terms: is a brachydactyly; is a autosomal dominant disease; is a osteochondrodysplasia; is a Facies
